BL9498 (EYA4)
Homo sapiens, Harmonizome dataset NURSA Protein Complexes

Set type: protein complex
Association: protein-protein complex associations by identification of protein in complex recovered using IP-MS
Measurement: protein complex by immuno-precipitation followed by mass spectrometry

Genes (101):
- SMARCC2 (SWI/SNF related BAF chromatin remodeling complex subunit C2)
- DCD (dermcidin)
- RPS8 (ribosomal protein S8)
- DDB1 (damage specific DNA binding protein 1)
- TRIM21 (tripartite motif containing 21)
- DDB2 (damage specific DNA binding protein 2)
- EPRS1 (glutamyl-prolyl-tRNA synthetase 1)
- HSPA5 (heat shock protein family A (Hsp70) member 5)
- H2AZ2 (H2A.Z variant histone 2)
- TPM2 (tropomyosin 2)
- PPP1CB (protein phosphatase 1 catalytic subunit beta)
- CCT8 (chaperonin containing TCP1 subunit 8)
- TPD52L2 (TPD52 like 2)
- RAB5C (RAB5C, member RAS oncogene family)
- ALYREF (Aly/REF export factor)
- SNRPB (small nuclear ribonucleoprotein polypeptides B and B1)
- RPS3A (ribosomal protein S3A)
- POLR1E (RNA polymerase I subunit E)
- BLOC1S4 (biogenesis of lysosomal organelles complex 1 subunit 4)
- PRPF19 (pre-mRNA processing factor 19)
- GAR1 (GAR1 ribonucleoprotein)
- ASAP2 (ArfGAP with SH3 domain, ankyrin repeat and PH domain 2)
- HNRNPH1 (heterogeneous nuclear ribonucleoprotein H1)
- DDX39A (DExD-box helicase 39A)
- EEF1G (eukaryotic translation elongation factor 1 gamma)
- PCMT1 (protein-L-isoaspartate (D-aspartate) O-methyltransferase)
- PRDX6 (peroxiredoxin 6)
- RUVBL2 (RuvB like AAA ATPase 2)
- TUBB4B (tubulin beta 4B class IVb)
- RPA3 (replication protein A3)
- DBT (dihydrolipoamide branched chain transacylase E2)
- TUBB (tubulin beta class I)
- HNRNPU (heterogeneous nuclear ribonucleoprotein U)
- HSPA1A (heat shock protein family A (Hsp70) member 1A)
- FHL3 (four and a half LIM domains 3)
- ACTG2 (actin gamma 2, smooth muscle)
- TOP2B (DNA topoisomerase II beta)
- HSPA6 (heat shock protein family A (Hsp70) member 6)
- EXOSC4 (exosome component 4)
- RBM39 (RNA binding motif protein 39)
- TARDBP (TAR DNA binding protein)
- H4C1 (H4 clustered histone 1)
- HSP90AB1 (heat shock protein 90 alpha family class B member 1)
- DSP (desmoplakin)
- RPS3 (ribosomal protein S3)
- PARP1 (poly(ADP-ribose) polymerase 1)
- PCBP1 (poly(rC) binding protein 1)
- RFC4 (replication factor C subunit 4)
- HSPB1 (heat shock protein family B (small) member 1)
- RPLP0 (ribosomal protein lateral stalk subunit P0)
- EIF4G3 (eukaryotic translation initiation factor 4 gamma 3)
- PBRM1 (polybromo 1)
- CCAR2 (cell cycle and apoptosis regulator 2)
- NPM1 (nucleophosmin 1)
- RPS4X (ribosomal protein S4 X-linked)
- TUBB3 (tubulin beta 3 class III)
- CLTC (clathrin heavy chain)
- ACTL6A (actin like 6A)
- SMARCE1 (SWI/SNF related BAF chromatin remodeling complex subunit E1)
- POLR1C (RNA polymerase I and III subunit C)
- RPL13 (ribosomal protein L13)
- NDRG1 (N-myc downstream regulated 1)
- XRCC5 (X-ray repair cross complementing 5)
- HNRNPK (heterogeneous nuclear ribonucleoprotein K)
- RFC5 (replication factor C subunit 5)
- RPA2 (replication protein A2)
- POLR1B (RNA polymerase I subunit B)
- HSPA1L (heat shock protein family A (Hsp70) member 1 like)
- RBBP4 (RB binding protein 4, chromatin remodeling factor)
- ACTB (actin beta)
- RFC2 (replication factor C subunit 2)
- MYH9 (myosin heavy chain 9)
- FLNA (filamin A)
- SNRPA1 (small nuclear ribonucleoprotein polypeptide A')
- TUBA1B (tubulin alpha 1b)
- RUVBL1 (RuvB like AAA ATPase 1)
- EEF1A1 (eukaryotic translation elongation factor 1 alpha 1)
- RPA1 (replication protein A1)
- CCT2 (chaperonin containing TCP1 subunit 2)
- MKI67 (marker of proliferation Ki-67)
- TUBB6 (tubulin beta 6 class V)
- SUB1 (SUB1 regulator of transcription)
- RPL14 (ribosomal protein L14)
- TUBB2B (tubulin beta 2B class IIb)
- RPL7 (ribosomal protein L7)
- SNUPN (snurportin 1)
- HNRNPD (heterogeneous nuclear ribonucleoprotein D)
- PPP2CA (protein phosphatase 2 catalytic subunit alpha)
- RAB3GAP1 (RAB3 GTPase activating protein catalytic subunit 1)
- MYL6 (myosin light chain 6)
- VIM (vimentin)
- HSPA8 (heat shock protein family A (Hsp70) member 8)
- XRCC6 (X-ray repair cross complementing 6)
- POLDIP3 (DNA polymerase delta interacting protein 3)
- DNAJC15 (DnaJ heat shock protein family (Hsp40) member C15)
- PCBP2 (poly(rC) binding protein 2)
- NUCLEOLIN (nucleolin multifunctional protein)
- TOP2A (DNA topoisomerase II alpha)
- MYL12B (myosin light chain 12B)
- EYA4 (EYA transcriptional coactivator and phosphatase 4)
- NUMA1 (nuclear mitotic apparatus protein 1)
